Organism: Macaca mulatta
Source: Gene Ontology annotations
Aspect: biological process
Evidence codes: IEA electronic annotation

Genes annotated directly (1):
- PTCH1 (patched 1): involved in, IEA

GO term: neural plate axis specification
The pattern specification process in which the axes of the nervous system are established.
Identifier: GO:0021997
Parent terms: is a embryonic axis specification; part of neural plate development; part of neural plate pattern specification
